S100P
Homo sapiens, miEAA, miRTarBase mature

microRNAs (3):
hsa-miR-26b-5p, hsa-miR-34a-5p, hsa-miR-24-3p
